# hyperlipoproteinemia type III

Organism: Homo sapiens
Source: Rat Genome Database disease ontology annotations
Evidence codes: EXP inferred from experiment; IAGP association of genotype and phenotype; IEA electronic annotation

A familial hyperlipidemia that has material basis in by homozygous, compound heterozygous, or heterozygous mutation in the APOE gene on chromosome 19q13.

Genes annotated directly (5):
- APOC3 (apolipoprotein C3): IAGP PMID:2879788
- APOE (apolipoprotein E): EXP from CTD PMID:12506591; IAGP from ClinVar; IAGP from OMIM; 8 more
- LDLRAP1 (low density lipoprotein receptor adaptor protein 1): EXP from CTD
- LDLR (low density lipoprotein receptor): IAGP from ClinVar PMID:20809525
- APOA5 (apolipoprotein A5): EXP from CTD PMID:16143024

Identifier: DOID:3145
Synonyms: apolipoprotein E, deficiency or defect of; carbohydrate induced hyperlipemia; Dysbetalipoproteinemia; DYSBETALIPOPROTEINEMIA DUE TO DEFECT IN APOLIPOPROTEIN E-d; Familial Dysbetalipoproteinemia; familial hypercholesterolaemia with hyperlipaemia
Parent terms: is a Apolipoprotein E, Deficiency or Defect of; is a Hyperlipoproteinemias
Child terms with annotated genes: Hyperlipemia with Familial Hypercholesterolemic Xanthomatosis (1); Floating-Betalipoproteinemia (1); Broad-Betalipoproteinemia (1)
